ZNF324 (zinc finger protein 324)
Homo sapiens, ChEA3 tissue library, prostate

Content: genes co-expressed with the factor in samples of this tissue

Co-expressed genes (300):
MROH5, RP11-188C12.2, RRBP1, ZNF446, KDM4B, NUTM2G, SNRNP70, ACSF3, ASPG, PRR34, PMM2, PHYKPL, SMG6, EHMT1, AC004980.7, MIDEAS, MZF1, POLR2J3, NOL3, MAU2, PIGL, PLEKHM1P1, ZFP36, BBS5, PSMG4,
VMAC, AP000347.2, GTPBP1, MECP2, CLEC16A, NPIPB4, MLYCD, SMG1P7, TCF7, RP11-452D2.2, SHANK2, SIPA1L3, RPL29P14, CNKSR3, ZNF814, RP11-848G14.5, PROB1, RP11-216M21.1, ARHGAP8, METTL21A, PER2, FAM131A, LENG8, SLC22A20P, IQCN,
URB1, AC005077.14, CICP14, RP11-5A19.5, RREB1, FBXL8, DPH1, RTEL1-TNFRSF6B, CYBC1, STAG3, ZNF460, VPS53, TACC2, ANO7, KLHDC4, RP11-631M6.3, C15orf40, SPDYE16, SPDYE2, DMWD, EVC, DBNL, FAM120B, AKNA, ZNF587B,
SPATA31G1, CREB3L1, LTO1, LIG3, CHST12, SOCS2, BCAS3, EXOSC6, GRAMD4, C2CD3, DIP2A, POLR3E, ZNF274, SLC22A5, DIP2C-AS1, AC010240.2, TEP1, RGL4, SLC37A2, ENOSF1, CYP2D6, ARID1B, ZNF586, ZNF875, TRAPPC12,
KMT2D, PHF21B, RP11-98J23.1, SLC27A1, OGG1, WDR27, KDM6B, ZNF277, SIK2, IRF1, RP11-1J11.1, PHLDB3, GOLGA2P5, PNPLA7, SNED1, SLC27A5, AL049758.2, NUTM2D, DNHD1, GALNS, RP11-10O17.1, ZNF354B, FOXK1, ZZEF1, KATNIP,
SAMD4B, IRGQ, ACOT11, WTIP, ZNF469, PHLDB1, PCSK7, EXOC7, TRIM56, FKRP, ZNF8, CABIN1, RP11-124L9.2, SMG1P1, TNRC6B, CYP2T1P, L3MBTL1, RBM23, ATXN3, PTP4A3, CLK3, SLC22A23, RBM47, CARINH, UBAP1L,
TNS1, SMG1P3, SLC8B1, RP11-192H23.4, AC009060.1, RIMBP3C, KLHL29, AP5Z1, SEPTIN9, NR4A1, USP36, SPDYE10, TSSC2, TVP23C, UNC80, SEC16A, FOSB, NDEL1, CFLAR, ATXN1, HELB, NUTM2B, ZNF417, MYORG, INO80E,
MAVS, MRPL37P1, TPCN2, TNRC18, MAP3K12, DTX2P1, ZC3H7B, ZNF7, TUBGCP6, MNT, EEF2K, ZFYVE26, ZNF445, RBM19, TFAP4, RPL32P3, MYO15B, CYTH2, AC002366.3, AC109344.1, TBC1D8, DPY19L2P2, YPEL2, ARFRP1, ACAP1,
HIC1, SUGP2, VMP1, RUFY3, CCDC125, CLN8, PCDHGA11, TMEM120B, CRACR2A, GTF2IRD2, HYPK, AASS, SYNE1, SMYD4, EGR3, NFATC2, STAG3L5P, UTRN, H4C16, RILPL2, KANSL1, FARP1, ASPSCR1, CSPG4P12, AOPEP,
RASEF, AC017081.1, AC017081.3, MGRN1, SIM2, GREB1, RP11-274B21.1, LRRTM2, PLIN5, TRIB1, HINFP, PEX26, RP11-106E7.1, ECHDC2, RP11-308D16.2, SETBP1, FBXW4P1, PAPPA, SFSWAP, PHETA1, MTMR3, TPO, WDR59, PLCG2, EFCAB12,
MYO1F, LRRK1, AKT2, ZNF496, ATP6V0E1P1, SMG1P4, SLC16A8, OR51C1, FOSL2, RGPD5, GGA1, SPDYE15, SPDYE5, SPIDR, KLHL22, SRRM2, CIITA, NUMA1, PLEKHG2, RP3-522J7.5, ZBTB16, ANKMY1, CCDC40, TTC7B, MMP19,
CREBBP, NSUN7, NFATC1, RP11-347C12.1, DNAH1, ENO1P3, VRK3, DENND3, HPS4, RP11-822E23.6, LA16C-431H6.6, ZNF500, ZNF592, ALOX12P2, DNMT3A, ANKS3, HECTD4, MAML3, CENPP, CCDC57, SLC38A9, ALMS1, ZNF333, AC010970.2, MED9
